Organism: Homo sapiens
Source: Harmonizome dataset Pathway Commons Protein-Protein Interactions
Set type: interacting protein
Association: protein-protein associations from low-throughput or high-throughput protein-protein interaction data
Measurement: association by data aggregation

Genes (28):
ARCN1, CCT7, CNOT1, CNOT2, EIF4A1, EIF4A2, EIF4A3, EIF4B, EIF4E, EIF4G1, ELAVL1, ELOB, ELOC, ETF1, MRPL39, NUP93, PABPC1, PAIP1, PAN2, PFDN2, PLEC, SVIL, TNRC6A, TNRC6B, TNRC6C,
UBC, VBP1, ZNG1B

Gene list: PAN3
PAN3 poly(A) specific ribonuclease subunit.  (NCBI Entrez Gene Database, 255967)
Link: http://www.ncbi.nlm.nih.gov/gene/255967
